# pulmonary eosinophilia

Organism: Homo sapiens
Source: Rat Genome Database disease ontology annotations
Evidence codes: EXP inferred from experiment; IEP expression pattern; ISO sequence orthology

A hypereosinophilic syndrome characterized by the accumulation of eosinophils in the lungs.

Genes annotated directly (20):
- IGHE (immunoglobulin heavy constant epsilon): IEP PMID:29404099
- CCL17 (C-C motif chemokine ligand 17): IEP PMID:11956056
- CCL1 (C-C motif chemokine ligand 1): ISO PMID:12707363
- C3 (complement C3): ISO PMID:23549917
- NOS3 (nitric oxide synthase 3): ISO PMID:16714207
- IL13 (interleukin 13): ISO PMID:12574374
- CCL11 (C-C motif chemokine ligand 11): ISO PMID:12750406
- MYD88 (MYD88 innate immune signal transduction adaptor): EXP from CTD PMID:29067999
- IL1RN (interleukin 1 receptor antagonist): IEP PMID:24706315
- IL10 (interleukin 10): IEP PMID:20796249
- ADAM8 (ADAM metallopeptidase domain 8): IEP PMID:19625177
- ITGB2 (integrin subunit beta 2): ISO PMID:7743671
- CCR3 (C-C motif chemokine receptor 3): ISO PMID:20732990
- NOS2 (nitric oxide synthase 2): ISO PMID:18829681
- SCGB1A1 (secretoglobin family 1A member 1): IEP PMID:15467329
- PTGDR2 (prostaglandin D2 receptor 2): ISO PMID:15590767
- CD44 (CD44 molecule (IN blood group)): ISO PMID:12750406
- EPAS1 (endothelial PAS domain protein 1): ISO PMID:24218148
- IL5 (interleukin 5): IEP PMID:12765419; IEP PMID:17597386; ISO PMID:18519743; 1 more | treatment, ISO PMID:10471622
- TBXA2R (thromboxane A2 receptor): treatment, ISO PMID:22802632

Further genes annotated to more specific terms (3):
- CCL2 (C-C motif chemokine ligand 2)
- CXCL10 (C-X-C motif chemokine ligand 10)
- CXCL9 (C-X-C motif chemokine ligand 9)

Identifier: DOID:9498
Synonyms: eosinophilic pneumonia; pulmonary eosinophilias; simple pulmonary eosinophilia; tropical eosinophilic pneumonia
Parent terms: is a lung disease; is a hypereosinophilic syndrome
Child terms with annotated genes: Carrington Syndrome (3)
